L-glutamate N-acetyltransferase activity, acting on acetyl-CoA as donor
Homo sapiens, Gene Ontology annotations

Catalysis of the reaction: L-glutamate + acetyl-CoA = N-acetyl-L-glutamate + CoA + H+.

Identifier: GO:0004042
Synonyms: acetyl-CoA:L-glutamate N-acetyltransferase activity
Parent terms: is a L-amino-acid N-acetyltransferase activity
Aspect: molecular function
Evidence codes: EXP inferred from experiment; IBA biological aspect of ancestor; IDA direct assay; IEA electronic annotation; TAS traceable author statement

Genes annotated directly (1):
- NAGS (N-acetylglutamate synthase): enables, EXP PMID:12459178; TAS (positively regulates urea cycle; part of glutamate metabolic process) PMID:21757002; IDA PMID:23894642; IDA PMID:7126172; 2 more
